GO term: nucleoside diphosphate phosphatase activity
Species: Xenopus tropicalis
Database: Gene Ontology annotations
Description: Catalysis of the reaction: a nucleoside diphosphate + H2O = a nucleoside monophosphate + phosphate.
Identifier: GO:0017110
Synonyms: nucleoside diphosphatase activity; nucleoside-diphosphatase activity
Parent terms: is a pyrophosphatase activity
Child terms with annotated genes: GDP phosphatase activity (7); ADP phosphatase activity (1); 8-oxo-dGDP phosphatase activity (2); 8-oxo-GDP phosphatase activity (1); UDP phosphatase activity (7); IDP phosphatase activity (1)
Aspect: molecular function
Evidence codes: IEA electronic annotation

Genes annotated directly: enables, IEA (4):
- cant1 (calcium activated nucleotidase 1)
- entpd5 (ectonucleoside triphosphate diphosphohydrolase 5)
- entpd6 (ectonucleoside triphosphate diphosphohydrolase 6 (putative))
- nudt5 (nudix hydrolase 5)

Further genes annotated to more specific terms (11):
- slc25a42 (solute carrier family 25 member 42)
- entpd4 (ectonucleoside triphosphate diphosphohydrolase 4)
- LOC116406888 (nudix hydrolase 20, chloroplastic-like)
- dynlt3 (dynein light chain Tctex-type 3)
- nudt18 (nudix hydrolase 18)
- entpd8 (ectonucleoside triphosphate diphosphohydrolase 8)
- nudt16 (nudix hydrolase 16)
- entpd7 (ectonucleoside triphosphate diphosphohydrolase 7)
- entpd1 (ectonucleoside triphosphate diphosphohydrolase 1)
- entpd2 (ectonucleoside triphosphate diphosphohydrolase 2)
- entpd3 (ectonucleoside triphosphate diphosphohydrolase 3)
